microRNA set: GO0016553 base conversion or substitution editing
Species: Homo sapiens
Database: miEAA, miRWalk GO mature

microRNAs (13):
- hsa-miR-625-5p
- hsa-miR-124-3p
- hsa-miR-197-3p
- hsa-miR-26b-5p
- hsa-miR-1226-3p
- hsa-miR-130b-3p
- hsa-miR-93-5p
- hsa-miR-484
- hsa-miR-17-5p
- hsa-miR-1-3p
- hsa-miR-193b-3p
- hsa-miR-34a-5p
- hsa-miR-148a-3p
